# EEF2K (eukaryotic elongation factor 2 kinase)

Organism: Homo sapiens
Source: PTMsigDB
Category: kinase substrate sites curated by PhosphoSitePlus

Substrates and sites (5):
- EEF2 (eukaryotic translation elongation factor 2): T57
- STAT3 (signal transducer and activator of transcription 3): Y705
- PKM (pyruvate kinase M1/2): T129
- GSK3B (glycogen synthase kinase 3 beta): S9
- EEF2K (eukaryotic elongation factor 2 kinase): S396; S366; S78; S441; S500; T348; T353; S445; S474
